Organism: Mus musculus
Source: UniBind robust binding sites (part 4 of 6)
Method: ChIP-seq peaks with a well-placed motif match, within 1000 bases of a transcription start site; from most of the collection's experiments

Genes with a site, most supported first, continued:
Pole3, 4933430I17Rik, Atp6v1g1, Tmem268, Cdk5rap2, Megf9, Tle1, C630043F03Rik, Frmd3, Dmac1, Mpdz, Nfib, Zdhhc21, Snapc3, Psip1, Ccdc171, Bnc2, Cntln, Sh3gl2, Rraga, Plin2, Dennd4c, Rps6, Acer2, Mllt3,
Gm12631, Focad, Gm13273, Gm49890, Mtap, Cdkn2a, Cdkn2b, Tusc1, Ift74, Mysm1, Jun, Hook1, 9530080O11Rik, Tm2d1, ENSMUSG00000088548, Patj, L1td1, Usp1, Dock7, Atg4c, Ror1, Ube2uos, Jak1, E130102H24Rik, 0610043K17Rik,
Leprot, Mier1, Dnai4, Oma1, Plpp3, Usp24, Ttc4, Gm12746, Lrrc42, Ift25, Ndc1, Czib, Cpt2, Zyg11b, Gpx7, Tut4, Orc1, Prpf38a, Cc2d1b, Gm12743, Btf3l4, Txndc12, Nrdc, Osbpl9, Rnf11,
9630013D21Rik, Cdkn2c, Elavl4, Bend5, Trabd2b, Foxd2, Foxd2os, Foxe3, Cmpk1, Gm24045, Stil, Efcab14, Atpaf1, Mknk1, Lrrc41, Uqcrh, Rad54l, ENSMUSG00000028698, Gpbp1l1, Ccdc17, C530005A16Rik, Nasp, Prdx1, Ccdc163, Mmachc,
Tesk2, Mutyh, Toe1, Zswim5, Hectd3, Eif2b3, Ptch2, Dynlt4, Btbd19, Plk3, Rps8, Gm26330, Snord55, Tmem53, Armh1, Eri3, Dmap1, Ipo13, Kdm4a, Hyi, Ebna1bp2, Cfap57, Slc2a1, P3h1, AU022252,
Ybx1, Gm37817, Ppih, Ccdc30, Ppcs, Zmynd12, Foxj3, Frg2f1, Foxo6, Scmh1, Ctps1, Cited4, Rims3, Smap2, Zmpste24, Rlf, Cap1, Mfsd2a, ENSMUSG00000086443, Trit1, Bmp8b, Ppie, Nt5c1a, Pabpc4, Bmp8a,
Akirin1, ENSMUSG00000054304, Rragc, Gm12905, Utp11, Sf3a3, Gm12915, Mtf1, Yrdc, 1110065P20Rik, Cdca8, Airim, Gnl2, Meaf6, Gm12932, Zc3h12a, 2610028E06Rik, Oscp1, Lsm10, Stk40, Mnmip1, Thrap3, Trappc3, Adprs, Ago3,
Clspn, 5730409E04Rik, Psmb2, AU040320, Ncdn, Gm12939, Sfpq, Zmym6, Smim12, Zbtb8os, Tinagl1, Zcchc17, Snrnp40, Ptpru, Mecr, Srsf4, Epb41, ENSMUSG00000070717, Ythdf2, Trnau1ap, Snora73a, Snhg3, Med18, Sesn2, Gm12981,
Atp5if1, Gm12999, Dnajc8, Eya3, Rpa2, Ppp1r8, Stx12, Gm13033, Fam76a, Ahdc1, Wasf2, Wdtc1, Slc9a1, Mir5122, Tent5b, Kdf1, Nudc, Gpatch3, Pigv, Arid1a, Rps6ka1, Dhdds, Ubxn11, Pdik1l, Pafah2,
Aunip, Mtfr1l, Ldlrap1, Maco1, Tmem50a, Syf2, Srrm1, Rcan3, Nipal3, Srsf10, Pnrc2, Fuca1, Hmgcl, Gale, Pithd1, Eloa, ENSMUSG00000059291, Id3, Hnrnpr, Kdm1a, Ephb2, Cdc42, Usp48, Eif4g3, Hp1bp3,
Ddost, Mul1, Otud3, Capzb, Akr7a5, Slc66a1, Mrto4, Emc1, Ubr4, Iffo2, Aldh4a1, Pax7, ENSMUSG00000086159, Crocc, Szrd1, Fbxo42, Epha2, Zbtb17, Spen, Fblim1, Ddi2, Dnajc16, Efhd2, Gm29367, Kazn,
Prdm2, Dhrs3, Vps13d, Smarca5-ps, ENSMUSG00000082195, Gm13142, ENSMUSG00000082779, Gm13135, Miip, Fv1, Lzic, Nmnat1, Gm13067, Park7, Dnajc11, Thap3, Phf13, Klhl21, Gm9768, Zbtb48, Nol9, Tas1r1, Tnfrsf25, Espn, Icmt,
Rpl22, Kcnab2, Nphp4, A430005L14Rik, Dffb, Cep104, Lrrc47, Wrap73, Ttc34, Mmel1, Pank4, Pex10, Rer1, Morn1, Ski, Gnb1, Nadk, Slc35e2, Mib2, Ssu72, Tmem240, 1500002C15Rik, Atad3a, Atad3aos, Mrpl20,
Ccnl2, Aurkaip1, Dvl1, Ints11, Cptp, Acap3, Pusl1, Ube2j2, Sdf4, B3galt6, Ttll10, Gm13648, 9430015G10Rik, Noc2l, Fam133b, Gm43017, Pex1, Rbm48, Krit1, Ankib1, Cyp51, Fzd1, Cdk14, Gtpbp10, Cfap69,
Steap4, ENSMUSG00000105068, Adam22, Dbf4, Slc25a40, Abcb1b, Gm5106, Crot, ENSMUSG00000099209, Gm37153, Tmem243, Dmtf1, Sema3c, Gnai1, Magi2, 4921504A21Rik, Phtf2, Tmem60, Ptpn12, Armc10, Fbxl13, Napepld, Pmpcb, Psmc2, Dnajc2,
Orc5, 6030443J06Rik, 5031425E22Rik, ENSMUSG00000105987, Snhg26, Hycc1, Nup42, Cdk5, Slc4a2, Abcf2, Nub1, Rheb, Prkag2os1, Galnt11, ENSMUSG00000054116, 1700096K18Rik, Xrcc2, Actr3b, ENSMUSG00000090671, ENSMUSG00000105422, Dpp6, Paxip1, Insig1, Gm26608, Rbm33,
Rnf32, Lmbr1, ENSMUSG00000097561, Nom1, Ube3c, Dnajb6, ENSMUSG00000053121, Hadha, Hadhb, Cenpa, Mapre3, ENSMUSG00000106229, Tmem214, Ost4, Abhd1, Preb, Slc5a6, Atraid, Cad, Gm9924, ENSMUSG00000101678, Gtf3c2, Ppm1g, Nrbp1, Gm9970,
Zfp512, ENSMUSG00000106950, Gpn1, ENSMUSG00000107142, Slc4a1ap, Supt7l, Mrpl33, Fosl2, Ppp1cb, Yes1, ENSMUSG00000107277, Gm43852, Depdc5, Ywhah, Ctbp1, Uvssa, Fam53a, ENSMUSG00000097271, Slbp, ENSMUSG00000106834, Nelfa, Mxd4, Rnf4, Fam193a, Tnip2,
Slc75a1, Nop14, Grk4, Htt, Rgs12, Lrpap1, Trmt44, Acox3, Sorcs2, Tbc1d14, Bloc1s4, Gm43701, Mrfap1, Man2b2, ENSMUSG00000107307, Evc2, Msx1, Stx18, Zbtb49, Lyar, Tmem128, Wdr1, Zfp518b, Hs3st1, Bod1l,
Cpeb2, Fbxl5, Gm42555, Gm43184, Gm43183, Tapt1, Gm42984, Qdpr, Lap3, Med28, Ncapg, 1600023N17Rik, Slit2, ENSMUSG00000029089, Dhx15, 9230114K14Rik, Ccdc149, Sepsecs, Zcchc4, Anapc4, Tbc1d19, Arap2, Pgcka1, Rell1, Pgm2,
Tbc1d1, C030018K13Rik, Klhl5, Wdr19, Rfc1, Lias, Rpl9, Ugdh, Smim14, Gm43552, ENSMUSG00000107195, Ube2k, ENSMUSG00000107125, Apbb2, Tmem33, Gm40314, Slc30a9, Atp8a1, Gm5108, Kctd8, ENSMUSG00000093129, Gnpda2, Gabra2, Commd8, Atp10d,
Nfxl1, Nipal1, Tec, Slain2, ENSMUSG00000052154, Ociad1, Snora26, Dancr, Gm43416, Rasl11b, Fip1l1, Chic2, ENSMUSG00000106900, Pdgfra, Kit, Srd5a3, Tmem165, Exoc1, Aasdh, Srp72, Hopx, ENSMUSG00000087541, Rest, Polr2b, Noa1,
Cenpc1, Ythdc1, Utp3, Grsf1, Dck, Cox18, Gm9958, Ankrd17, Ereg, Gm19610, Parm1, G3bp2, ENSMUSG00000088949, Uso1, Naaa, Nup54, Scarb2, Stbd1, Septin11, Gm43173, 2010109A12Rik, Ccni, Ccng2, Cnot6l, Fras1,
Anxa3, Paqr3, Prdm8, ENSMUSG00000045238, Cfap299, ENSMUSG00000089809, Hnrnpd, Hnrnpdl, Sec31a, 5430416N02Rik, ENSMUSG00000098711, ENSMUSG00000098793, Gm42690, Lin54, ENSMUSG00000088742, Cops4, ENSMUSG00000087786, Coq2, Hpse, Gpat3, ENSMUSG00000087611, Cds1, Arhgap24, Ptpn13, 1700016H13Rik,
Aff1, Klhl8, Hsd17b11, Nudt9, Gm43545, Pkd2, Thoc2l, Lrrc8d, ENSMUSG00000099061, Gm29464, Zfp644, Gm28039, Cdc7, Tgfbr3, Ephx4, Gm42902, Btbd8, Gfi1, Gm43592, Rpl5, Dipk1a, Mtf2, Ccdc18, Tmed5, Dr1,
Pigg, Gm43081, Pcgf3, Cplx1, Dgkq, Idua, Zfp1007, Gtpbp6, Chfr, Golga3, ENSMUSG00000086247, Ankle2, ENSMUSG00000104970, Pgam5, Pole, Pxmp2, Fbrsl1, Ddx51, Noc4l, Ep400, Gm15559, Pus1, Ulk1, Chek2, Hscb,
Pitpnb, ENSMUSG00000099219, Gm27680, Mn1, ENSMUSG00000104538, Tpst2, Tfip11, Crybb3, Gm43246, 2900026A02Rik, Sgsm1, Gm43353, Mir7229, Ficd, Coro1c, Svop, Usp30, Ung, Kctd10, Ube3b, Mmab, Mvk, Fam222a, Gm57857, Oasl2,
2210016L21Rik, Sppl3, Mlec, Dynll1, ENSMUSG00000086368, Triap1, Gatc, Cox6a1, ENSMUSG00000107288, ENSMUSG00000094377, ENSMUSG00000096243, Pxn, Rplp0, Gcn1, Mir7029, Rab35, 1110006O24Rik, Bicdl1, Cit, Prkab1, C330018A13Rik, Srrm4, Rfc5, ENSMUSG00000086075, Ksr2,
Fbxo21, ENSMUSG00000088085, Fbxw8, Med13l, Gm43274, Tbx3, ENSMUSG00000086847, Rbm19, Plbd2, Ddx54, Gm42656, Ptpn11, Rpl6, Gm26205, Hectd4, Naa25, Tmem116, Erp29, Aldh2, Gm42879, Sh2b3, Cux2, Ppp1cc, Tctn1, Vps29,
Rad9b, Fam216a, Gpn3, Atp2a2, Ift81, P2rx7, Rnf34, Kdm2b, Orai1, ENSMUSG00000106555, Gm43412, AI480526, 4932422M17Rik, Psmd9, Cfap251, Bcl7a, ENSMUSG00000087336, ENSMUSG00000104830, Mlxip, Gm15747, Diablo, Vps33a, Clip1, Gm43797, Kntc1,
Rsrc2, Denr, Ccdc62, Vps37b, ENSMUSG00000106261, Arl6ip4, Gm37415, Snrnp35, Tmed2, Ddx55, Gtf2h3, Eif2b1, Atp6v0a2, Ccdc92, Zfp664, Scarb1, Dhx37, Bri3bp, Aacs, Tmem132c, Slc15a4, Gm43474, Stx2, Ran, Sfswap,
ENSMUSG00000104873, Mmp17, Zfp11, Mrps17, Nipsnap2, Vkorc1l1, Gusb, Asl, Crcp, Tpst1, Rabgef1, Sbds, Tyw1, Auts2, Gtf2ird2, Gm42885, Rfc2, Eif4h, Limk1, Tmem270, Abhd11, Gm43372, Stx1a, Bud23, Dnajc30,
Vps37d, Tbl2, Bcl7b, Fzd9, Nsun5, Pom121, Hip1, Rhbdd2, Tmem120a, Styxl1, Mdh2, Ssc4d, Rasa4, Polr2j, Lrwd1, Alkbh4, Prkrip1, Cux1, Ift22, 4933404O12Rik, Fis1, Plod3, Znhit1, ENSMUSG00000098131, Ap1s1,
Serpine1, Ufsp1, Mir8116, Srrt, Slc12a9, Gm43012, ENSMUSG00000106237, Epo, Gnb2, ENSMUSG00000090873, Actl6b, Pcolce, ENSMUSG00000029720, Lrch4, Sap25, Spacdr, Ppp1r35, Mepce, Zkscan1, Zfp113, Ap4m1, Mcm7, Cnpy4, Taf6, Lamtor4,
Trappc14, 6330418K02Rik, Gpc2, Stag3, Gm43720, Zfp157, Fam20c, ENSMUSG00000086873, Get4, Cox19, Chlsn, Mafk, Psmg3, Gm26938, Snx8, Eif3b, Chst12, Ttyh3, Sdk1, Ap5z1, Wipi2, Fbxl18, Actb, Fscn1, Rnf216,
Spdye4b, Rbak, Zfp12, Ints15, Gm42501, Zdhhc4, ENSMUSG00000089889, Daglb, Cyth3, Usp42, Aimp2, ENSMUSG00000079109, Ccz1, ENSMUSG00000093856, Lmtk2, Bhlha15, Tecpr1, Gm43267, Baiap2l1, Dmrt1i, Nptx2, Trrap, Arpc1a, Arpc1b, Pdap1,
Bud31, Ptcd1, Cpsf4, Zkscan5, Rnf6, Cdk8, Wasf3, Usp12, ENSMUSG00000104845, Rpl21, Gtf3a, Mtif3, Polr1d, Gsx1, Cdx2, Flt3, Gm26597, ENSMUSG00000057157, ENSMUSG00000107037, Pan3, Flt1, Pomp, Mtus2, Ubl3, Katnal1,
Gm15408, Hmgb1, Hsph1, B3glct, Brca2, N4bp2l2, Pds5b, ENSMUSG00000097321, Rfc3, Gm42642, Bet1, Peg10, Ppp1r9a, Slc25a13, Sem1, Asns, C1galt1, Rnps1-ps, Mios, Glcci1, Ica1, Phf14, Thsd7a, Tmem168, Smim30,
1110019D14Rik, Tes, Gm15473, Met, Capza2, St7, ENSMUSG00000098567, ENSMUSG00000098767, ENSMUSG00000098874, Tspan12, Gm30270, Ing3, Fam3c, Wasl, Tmem229a, Pot1a, ENSMUSG00000043340, Gm42547, Zfp800, Gcc1, Snd1, Rbm28, Prrt4, Impdh1, Ccdc136,
Atp6v1f, Tnpo3, Smo, Nrf1, Ube2h, 1700095J07Rik, Zc3hc1, Tmem209, Ssmem1, Cep41, Mest, Copg2, ENSMUSG00000085321, Lncpint, Mkln1, Mkln1os, Lrguk, Slc35b4, Akr1b1, Bpgm, Agbl3, Cnot4, Nup205, Stmp1, Mtpn,
Dgki, ENSMUSG00000080242, Trim24, Zc3hav1l, Zc3hav1, Ubn2, Fmc1, Luc7l2, Hipk2, Parp12, 4930599N23Rik, Slc37a3, Dennd2a, Ndufb2, Gm16272, Braf, Ssbp1, Ephb6, Gstk1, Casp2, Fam131b, Zyx, Tcaf2, Gm6352, Ezh2,
Rny1, Pdia4, Zfp786, Zfp398, Zfp282, Zfp212, Zfp783, Zfp956, Zfp746, Krabd3, Gm16630, Zfp467, Repin1, Gm44965, Malsu1, Tra2a, Ccdc126, Fam221a, Stk31, Pals2, Gsdme, Osbpl3, Cycs, 5430402O13Rik, Hnrnpa2b1,
Cbx3, Skap2, Gm44077, Hoxa1, Hotairm1, ENSMUSG00000098537, Hibadh, Tax1bp1, Gm43966, Creb5, Gm16499, Chn2, Scrn1, Plekha8, Znrf2, Ggct, Gars1, Crhr2, Adcyap1r1, Avl9, Kbtbd2, ENSMUSG00000108080, Fkbp9, Nt5c3, Vmn1r4,
Pyurf, Lancl2, Abcg2, Tigd2, Atoh1, Smarcad1, Prdm5, ENSMUSG00000085689, Mad2l1, Gng12, ENSMUSG00000053442, Gadd45a, E230016M11Rik, ENSMUSG00000047905, Serbp1, Rpia, Eif2ak3, Foxi3, Krcc1, Mir8112, Gm1070, Rmnd5a, Rnf103, Chmp3, ENSMUSG00000107406,
Kdm3a, Reep1, Mrpl35, Immt, Gm44771, St3gal5, 0610030E20Rik, Ggcx, Mat2a, Particl, Retsat, Elmod3, Tgoln1, Tcf7l1, Tmsb10, Suclg1, Lrrtm1, Ctnna2, Gcfc2, Mrpl19, Pole4, Aup1, Htra2, Tlx2, Pcgf1,
ENSMUSG00000079511, Ccdc142, Mrpl53, ENSMUSG00000087578, Mogs, Ino80b, Mthfd2, Gm43890, Mob1a, Bola3, Tet3, B230319C09Rik, Dguok, ENSMUSG00000099263, Vax2, Vax2os, ENSMUSG00000098848, Nagk, Paip2b, Zfp638, Exoc6b, ENSMUSG00000081669, Spr, Sfxn5, Rab11fip5,
Cct7, Pradc1, Alms1, Nat8f4, Tprkb, Nat8f1, Dusp11, 4930553P18Rik, Timcc, Snrpg, Pcyox1, Tia1, C87436, ENSMUSG00000101655, Pcbp1, 1600020E01Rik, Mxd1, Snrnp27, Gmcl1, Gm44036, Nfu1, Gfpt1, Isy1, Cnbp, ENSMUSG00000107798,
Copg1, Gm5577, H1f10, ENSMUSG00000106591, Rab7, Rpn1, Eefsec, ENSMUSG00000107561, Sec61a1, Gm44430, Kbtbd12, Mcm2, Txnrd3, Zxdc, Iqsec1, Nup210, ENSMUSG00000097693, 1810044D09Rik, Tmem43, Chchd4, Xpc, Lsm3, Ccdc174, Gm44712, Fgd5,
Mrps25, Rbsn, Trh, Adamts9, Slc25a26, Lrig1, Kbtbd8, ENSMUSG00000085413, Eogt, Gm44065, Tmf1, Uba3, Arl6ip5, Frmd4b, Mitf, Prok2, Gm26748, Rybp, Gm44107, Shq1, Gxylt2, Ppp4r2, Trnt1, Crbn, Sumf1,
Itpr1, Arl8b, Edem1, Grm7, Gm20387, Rad18, Thumpd3, Gm43868, Setd5, Gt(ROSA)26Sor, Mtmr14, Brpf1, Gm43935, Ogg1, Gm15492, Ttll3, Jagn1, Creld1, Emc3, Fancd2, Brk1, Vhl, Sec13, Slc6a1, Atg7,
Tamm41, Syn2, ENSMUSG00000097486, Gm17482, Tsen2, Mkrn2, ENSMUSG00000107994, Rpl32, Snora7a, Mbd4, Ift122, Tmcc1, Zfand4, Gm44103, Marchf8, Gm44957, Zfp422, Zfp637, Zfp239, Csgalnact2, Bms1, Ankrd26, Dcp1b, Adipor2, Erc1,
Rad52, ENSMUSG00000097831, Wnk1, B4galnt3, Ccdc77, Kdm5a, Pex26, Iqsec3, M6pr, 1700063H04Rik, Rimklb, Mfap5, Gm10420, Nanog, Gm5112, Necap1, Pex5, Lpcat3, Phb2, Emg1, Ptpn6, Gm20531, Tpi1, Cdca3, Usp5,
P3h3, Mlf2, Cops7a, Zfp384, Chd4, Mir7045, Nop2, Gapdh, Mrpl51, Ncapd2, Rad51ap1, Ferry3, Tigar, Parp11, ENSMUSG00000056771, Tead4, Tulp3, Gm26770, Rhno1, Itfg2, Fkbp4, Gm10069, Gabarapl1, ENSMUSG00000097675, Magohb,
Gm44958, Ybx3, Smim10l1, Etv6, Gm44448, Lrp6, Mansc1, Borcs5, Dusp16, Crebl2, Gpr19, 2810454H06Rik, Cdkn1b, Lockd, Ddx47, Hebp1, Atf7ip, Gm44140, Plbd1, H4c16, Gm43969, Wbp11, BC049715, Rerg, Strap,
Dera, Aebp2, Gm44013, Pde3a, ENSMUSG00000100707, Recql, Golt1b, Ldhb, Kcnj8, C2cd5, Etnk1, ENSMUSG00000088867, Irag2, Sspn, Caprin2, Sinhcaf, ENSMUSG00000085355, Mir290a, Ndufa3, Tfpt, Prpf31, Cnot3, ENSMUSG00000085039, Leng1, Gm15929,
Tsen34, Mboat7, Rps9, Leng8, D030047H15Rik, Gm15494, Ppp1r12c, Ppp6r1, Gm44878, Hspbp1, Kmt5c, Rpl28, Ube2s, Shisa7, Zfp628, Zfp524, Fiz1, Gm44973, Zfp580, U2af2, Gm45133, Rasl2-9, Zfp787, Gm45841, Gm36371,
Gm45069, Zfp667, ENSMUSG00000109080, Zfp582, Zfp78, Gm20715, Peg3, Usp29, ENSMUSG00000098657, Aurkc, Zfp418, ENSMUSG00000098900, ENSMUSG00000110105, Clcn4, Mir5620, Gm7203, Zfp551, Zfp606, Zscan18, ENSMUSG00000109594, Zfp110, Zfp128, Rps5, Rnf225, Zfp446,
Zbtb45, Trim28, Chmp2a, Ube2m, Lig1, Zswim9, Selenow, Nop53, ENSMUSG00000093249, Ehd2, Bicra, Slc8a2, Dhx34, Sae1, Zc3h4, Arhgap35, Slc1a5, Strn4, Fkrp, Dact3, 9330104G04Rik, Calm3, Ppp5c, Hif3a, Psg16,
Pglyrp1, Foxa3, Dmwd, Qpctl, Snrpd2, Eml2, Mir330, Opa3, Ppm1n, Fosb, Ercc1, Ercc2, A930016O22Rik, Trappc6a, Bloc1s3, Gemin7, Clasrp, Clptm1, Apoc1, Apoe, Cblc, Gm16174, Pvr, ENSMUSG00000090075, Zfp180,
Zfp235, Zfp114, Zfp111, Zfp109, Zfp61, Tescl, Zfp428, Ethe1, Zfp575, Rps19, Zfp574, Pou2f2, Dedd2, ENSMUSG00000108523, Zfp526, Gsk3a, Erf, Cic, Pafah1b3, Megf8, B9d2, Snrpa, Actmap, Numbl, ENSMUSG00000084974,
Sptbn4, Blvrb, Sertad3, Sertad1, Pld3, Akt2, Map3k10, Zfp607b, Zfp60, Zfp607a, Zfp974, Zfp780b, Psmc4, Fbl, ENSMUSG00000109015, Dyrk1b, Eid2b, Selenov, Timm50, Supt5, Rps16, ENSMUSG00000077711, Zfp36, Gm44710, Paf1,
Med29, Samd4b, Mrps12, Sars2, Hnrnpl, Gm44702, Actn4, Psmd8, Kcnk6, Spint2, Zfp84, Zfp940, Gm26554, ENSMUSG00000063623, Zfp568, Zfp14, Zfp82, Zfp382, Cox7a1, Tbcb, Polr2i, 1700020L13Rik, Wdr62, E130208F15Rik, Nfkbid,
Lin37, Kmt2b, Mir3569, Rbm42, Haus5, Gm21982, Usf2, Lsr, Fam187b, Fxyd1, Wtip, Uba2, Pdcd2l, Gm12758, ENSMUSG00000086526, Garre1, Lsm14a, ENSMUSG00000108732, Kctd15, Pepd, Cebpg, ENSMUSG00000108333, Lrp3, Gpatch1, Tdrd12,
Nudt19, ENSMUSG00000097509, Ankrd27, Rgs9bp, Pdcd5, Dpy19l3, Zfp507, E130304I02Rik, Gm30684, 1600014C10Rik, ENSMUSG00000108332, Plekhf1, Pop4, Gm28453, Zfp619, AW146154, Gm20449, Zfp788, Zfp141, ENSMUSG00000092238, Zfp715, Etfb, Etfbl, Zfp175, Zfp719,
Zfp819, Klk1b22, 1700028J19Rik, 2410002F23Rik, Gm28496, Shank1, Josd2, Mir7053, Nr1h2, Vrk3, Atf5, ENSMUSG00000074141, Nup62, Pnkp, Ptov1, Med25, Ap2a1, Gm15545, Prmt1, Nosip, Prrg2, Rps11, Pih1d1, Aldh16a1, Kash5,
Slc6a21, Ppfia3, Mtag2, Gm45619, Snrnp70, Ftl1, ENSMUSG00000110350, Bax, Plekha4, Ppp1r15a, Gm45564, Fut1, Sphk2, Rpl18, Cyth2, Gm45444, Grwd1, ENSMUSG00000110020, Nomo1, Sergef, Saal1, Gtf2h1, Hps5, Ldha, Tsg101,
Uevld, Spty2d1, Gm32031, Tmem86a, Gm45474, Zdhhc13, E2f8, Gm2788, Prmt3, Fancf, Tubgcp5, Cyfip1, Nipa2, ENSMUSG00000087178, Nipa1, Herc2, Gm34121, Gabrb3, Ube3a, Magel2, Chrna7, Otud7a, 4930554H23Rik, Klf13, Mtmr10,
Gm45212, Fan1, Mphosph10, Mcee, Nsmce3, Entrep2, Tjp1, Tars3, Tm2d3, Pcsk6, Gm20684, Snrpa1, Selenos, Gm45081, Chsy1, Aldh1a3, Asb7, Lins1, Adamts17, Lysmd4, 1700112J16Rik, Mef2a, Lrrc28, Synm, Gm45102,
Gm39027, Arrdc4, Gm29683, Gm44688, 1700011C11Rik, Mctp2, Chd2, Chaserr, Fam174b, ENSMUSG00000091890, Slco3a1, Akap13, AU020206, Mrps11, Mrpl46, Det1, ENSMUSG00000108791, Fanci, Ticrr, Pex11a, Wdr93, Ap3s2, ENSMUSG00000097699, Ttll13, Ngrn,
Vps33b, Prc1, Rccd1, Unc45a, Hddc3, Furin, Wdr73, Nmb, Sec11a, Zfp592, Gm44899, Gm44967, Rps17, Ap3b2, Ramac, 3110040N11Rik, Gm45016, Btbd1, Sh3gl3, Gm45089, Efl1, Saxo2, ENSMUSG00000109383, Stard5, Gm16638,
Cemip, Abhd17c, ENSMUSG00000097016, Zfand6, 2610206C17Rik, Nox4, Ctsc, Eed, E230029C05Rik, Picalm, 2310010J17Rik, Crebzf, Tmem126a, Gm44907, Ccdc90b, Pcf11, Ddias, Prcp, Fam181b, ENSMUSG00000054061, Nars2, C230038L03Rik, Usp35, Kctd21, Alg8,
Ints4, Rsf1, Aamdc, Pak1, Myo7a, Acer3, Tsku, Thap12, ENSMUSG00000086477, Uvrag, Gm45185, Dgat2, Xrra1, Spcs2, Rnf169, Pold3, Pgm2l1, Gm34821, Ppme1, C2cd3, Ucp2, Mrpl48, Rab6a, Relt, P2ry2,
ENSMUSG00000109171, Fchsd2, ENSMUSG00000110195, Anapc15, Lamtor1, Tomt, Lrrc51, Numa1, Xntrpc, Rnf121, Xndc1, Pgap2, Nup98, Trim68, Gm45527, Trim6, Fhip1b, Gm45885, Smpd1, Trim3, Arfip2, ENSMUSG00000089847, Gm45799, Dnhd1, Rrp8,
Ilk, Taf10, Mrpl17, Rbmxl2, Ppfibp2, Eif3f, Stk33, 1700095J03Rik, Trim66, Rpl27a, Snora3, Akip1, Nrip3, Ipo7, Zfp143, ENSMUSG00000073867, Wee1, Sbf2, B430319F04Rik, Rnf141, Ctr9, Eif4g2, Usp47, Mical2, ENSMUSG00000085049,
Tead1, ENSMUSG00000085945, Bmal1, Btbd10, Far1, Copb1, Psma1, Snord14a, Rps13, Gm44777, Pik3c2a, ENSMUSG00000108461, Gm45153, Rps15a, Arl6ip1, Smg1, 4930583K01Rik, Itpripl2, Ccp110, Vps35l, Thumpd1, Lyrm1, Dcun1d3, Abca14, Pdzd9,
ENSMUSG00000108935, Mosmo, ENSMUSG00000097343, Vwa3a, Gm44661, Eef2k, Polr3e, Slc68a2, Cdr2, ENSMUSG00000053081, Usp31, Scnn1g, Cog7, Gm44987, Gga2, Ubfd1, Ears2, Plk1, ENSMUSG00000086942, Cacng3, Rbbp6, ENSMUSG00000108452, Tnrc6a, Arhgap17, Lcmt1,
Zkscan2, Kdm8, Katnip, Gtf3c1, Xpo6, Sbk1, Spns1, Nfatc2ip, Gm45141, Rabep2, Tufm, Atxn2l, Eif3c, Gm25579, Sgf29, 2510046G10Rik, Ppp4c, Aldoa, Gm57854, Fimp1, Doc2a, Ino80e, Hirip3, Taok2, Tmem219,
Kctd13, Sez6l2, Asphd1, Cdipt, Cdiptos, Pagr1a, Pagr1b, Maz, Kif22, Zfp553, Zfp771, Sephs2, Gm44729, Itgal, Zfp747, Zfp764, Zfp688, Fbrs, Gm39090, Bcl7c, Mir762, Orai3, Setd1a, Hsd3b7, Stx4a,
Gm21974, Vkorc1, Bckdk, Prss36, Pycard, Gm45205, Armc5, Zfp696, Rusf1, Rgs10, Bag3, Inpp5f, Gm43580, Mcmbp, Sec23ip, Gm44672, Wdr11, Ate1, Nsmce4a, Tacc2, Plekha1, ENSMUSG00000086108, 2310057M21Rik, Pstk, Bub3,
Lhpp, Eef1akmt2, Abraxas2, Zranb1, Ctbp2, Uros, Bccip, Dock1, Ptpre, Mki67, 9430038I01Rik, Tcerg1l, Ppp2r2d, Mapk1ip1, Bnip3, Stk32c, Lrrc27, Gm45328, Inpp5a, Adgra1, Utf1, Gm16201, Zfp511, Tubgcp2, Paox,
Mtg1, Syce1, Pgghg, Hras, Lrrc56, Rassf7, Mir210, Phrf1, Tmem80, Deaf1, Taldo1, Gatd1, Slc25a22, Rplp2, Polr2l, Chid1, Ap2a2, Brsk2, Mob2, Ctsd, Mrpl23, Ascl2, Cd81, R74862, Tssc4,
Trpm5, Gm38321, ENSMUSG00000101360, Nap1l4, Cars1, ENSMUSG00000086828, Tnfrsf22, Nadsyn1, Dhcr7, Cttn, Gm14376, Fgf4, Fgf15, LTO1, Bc1, Arhgef18, Pex11g, Mcoln1, Pnpla6, Camsap3, Xab2, Pet100, Stxbp2, Fcor, Gm39121,
Trappc5, Gm45231, Snapc2, Ctxn1, Timm44, ENSMUSG00000087876, Ccl25, Gm7461, Gm6410, Shcbp1, Efnb2, ENSMUSG00000040467, 3930402G23Rik, Irs2, ENSMUSG00000085573, Col4a1, Col4a2, Cars2, Arhgef7, Tubgcp3, 4931415C17Rik, Mcf2l, Cul4a, Pcid2, Lamp1,
Rasa3, Cdc16, Upf3a, Champ1, Erich1, ENSMUSG00000074461, BB014433, Mcph1, Agpat5, Gm10060, Gm21769, 6820431F20Rik, Atp7b, Alg11, Nek3, Ckap2, Vps36, Thsd1, Slc25a15, 1810012K16Rik, Smim19, Slc20a2, Vdac3, Ikbkb, Ap3m2,
ENSMUSG00000054822, Gm24735, Kat6a, Gpat4, ENSMUSG00000103925, Gins4, Golga7, Gm45412, Sfrp1, Zmat4, Adam9, Tm2d2, Tacc1, Fgfr1, Letm2, ENSMUSG00000043794, Nsd3, Plpp5, Lsm1, Bag4, Rnf170, Hook3, Gm45692, Thap1, Zfp703,
Brf2, Eif4ebp1, Rnf122, Tti2, Snord13, Mak16, Pofut3, Nrg1, Wrn, Purg, Ppp2cb, Ubxn8, Gsr, Gtf2e2, ENSMUSG00000049476, Leprotl1, Dusp4, Tnks, ENSMUSG00000054247, Ppp1r3b, Gm45469, Eri1, Mfhas1, 5430403N17Rik, Prag1,
Gm38414, Lonrf1, Dlc1, AI429214, Tusc3, Fgf20, Micu3, Mir7666, Zdhhc2, Vps37a, Cnot7, Mtmr7, B430010I23Rik, Fat1, ENSMUSG00000110409, Mtnr1a, Ccdc110, Lrp2bp, Ankrd37, Snx25, Gm15634, Cfap97, Cenpu, Casp3, Primpol,
Irf2, Gm16675, Rwdd4a, Trappc11, Ing2, ENSMUSG00000074357, E030037K01Rik, Dctd, Tenm3, ENSMUSG00000100706, Aga, Neil3, Vegfc, Spcs3, Wdr17, ENSMUSG00000109697, Hdnr, Sap30, Hmgb2, Aadat, Mfap3l, ENSMUSG00000109930, Hpf1, Msmo1, Klhl2,
Tmem192, Gm45242, Marchf1, Tma16, Npy1r, Psd3, Sh2d4a, Ints10, Atp6v1b2, Slc18a1, Zfp781a, Gm10033, Zfp869, Zfp963, Gm20422, Lpar2, Pbx4, Cilp2, Tssk6, Ndufa13, Sugp1, Mau2, Nr2c2ap, Borcs8, Rfxank,
ENSMUSG00000079033, Slc25a42, Armc6, Sugp2, Cope, Ddx49, ENSMUSG00000109523, Upf1, Crtc1, Klhl26, ENSMUSG00000110052, Uba52, Ell, Gm45546, Jund, ENSMUSG00000080058, Pde4c, Rab3a, Pik3r2, ENSMUSG00000100691, Arrdc2, Ccdc124, Rpl18a, Map1s, ENSMUSG00000101854,
Gm35256, Myo9b, Haus8, Nr2f6, Babam1, Bst2, Mvb12a, Slc27a1, Pgls, Jak3, Zfp709, Zfp617, Klf2, Eps15l1, Gm45779, Cherp, Slc35e1, ENSMUSG00000097000, Sin3b, Hmgxb4, Mcm5, Arhgap10, ENSMUSG00000097882, Prmt9, ENSMUSG00000064926,
Zfp827, Mmaa, ENSMUSG00000097174, Smad1, Otud4, Abce1, Gypa, Gab1, ENSMUSG00000109587, Usp38, Noazfp, Rnf150, Tbc1d9, ENSMUSG00000074228, Elmod2, Clgn, Dnajb1, Gipc1, Pkn1, Adgre5, Adgrl1, Asf1b, Gm10644, Prkaca, Samd1,
Mir8111, Rfx1, C330011M18Rik, Dcaf15, Brme1, Cc2d1a, Gm26887, D8Ertd738e, Ier2, Nacc1, Rad23a, Calr, ENSMUSG00000087685, Farsa, Gcdh, Mast1, Rnaseh2a, Prdx2, Thsd8, Junb, Fbxw9, A230103J11Rik, Dhps, Man2b1, Zfp791,
Vps35, Orc6, 4921524J17Rik, 1700051O22Rik, Gpt2, Dnaja2, Neto2, Mir8109, Itfg1, Phkb, Lonp2, Siah1a, ENSMUSG00000074178, N4bp1, ENSMUSG00000098434, ENSMUSG00000098534, Zfp423, Cnep1r1, Heatr3, ENSMUSG00000055968, Mir7071, Tent4b, Brd7, Cyld, Rbl2,
Aktip, Rpgrip1l, Fto, Crnde, Irx6, Lpcat2, ENSMUSG00000109669, Nudt21, Ogfod1, Bbs2, Mt2, Gm45774, Mt1, Herpud1, Gm15890, Psme3ip1, Rspry1, Arl2bp, Pllp, Polr2c, Ccdc102a, Katnb1, Mmp15, Cfap20, Gins3,
Ndrg4, Setd6, Cnot1, 4930513N10Rik, Slc38a7, Cklf, Cmtm4, Dync1li2, ENSMUSG00000110630, Terb1, Nae1, Ca7, Cbfb, B3gnt9, E2f4, Elmo3, Tmem208, Fbxl9, Kctd19, Lrrc36, Zdhhc1, Ctcf, Carmil2, Pard6a, Acd,
Enkd1, 4933405L10Rik, Gfod2, Tsnaxip1, Ranbp10, Nutf2, ENSMUSG00000110586, Edc4, Pskh1, Slc12a4, Dpep2, Dus2, Ddx28, Nfatc3, Slc7a6os, Prmt7, Smpd3, Cdh3, Cdh1, Tango6, Utp4, Chtf8, Derpc, Vps4a, Gm16208,
Pdf, Cog8, Nip7, Terf2, Mir7075, Rps18-ps3, Nfat5, Nob1, Wwp2, Psmd7, Txnl4b, Dhx38, Dhodh, Zfp821, Phlpp2, Gm17344, Marveld3, Gm45888, Zfp612, Calb2, Cmtr2, Hydin, ENSMUSG00000097409, Vac14, Ddx19a,
Exosc6, Pdpr, ENSMUSG00000084808, ENSMUSG00000076382, Glg1, Rfwd3, Bcar1, Cfdp1, Tmem170, Gabarapl2, Adat1, Mon1b, Maf, Cmc2, Cenpn, Atmin, Gcsh, Gan, Mphosph6, ENSMUSG00000074065, Necab2, Mbtps1, Dnaaf1, Hsdl1, Klhl36,
Usp10, ENSMUSG00000092329, Crispld2, Zdhhc7, A130014A01Rik, Cibar2, Gins2, ENSMUSG00000097773, Cox4i1, Emc8, Gm27021, Irf8, Foxf1, ENSMUSG00000098560, Fbxo31, Gm17786, Map1lc3b, Zcchc14, Gm27030, Klhdc4, ENSMUSG00000077421, Slc7a5, ENSMUSG00000074052, Zc3h18, Mvd,
Rnf166, Ctu2, Piezo1, Cdt1, Ankrd11, 2810013P06Rik, Spg7, Rpl13, ENSMUSG00000064450, Cdk10, Tcf25, Tubb3, Rhou, Nup133, Gm45890, Taf5l, Pgbd5, Cog2, 2310022B05Rik, Arv1, Ttc13, Fam89a, Fsaf1, Gnpat, Sprtn,
Exoc8, Egln1, Tsnax, Kcnk1, Coa6, Tarbp1, Irf2bp2, Gm26397, Rbm34, Pard3, Itgb1, Gucy1a2, Kbtbd3, Aasdhppt, Dync2h1, Dcun1d5, Tmem123, Birc2, Birc3, Yap1, Gm45494, Cfap300, Cep126, Trpc6, Mtmr2,
Cep57, Fam76b, Sesn3, Cwc15, Kdm4d, Mre11a, Ankrd49, Panx1, Med17, Bkgd, Taf1d, Cep295, Gm5119, Zfp558, Zfp317, Zfp560, ENSMUSG00000110910, Zfp26, Zfp426, Zfp846, Fbxl12os, Gm48069, Fbxl12, Ubl5, Pin1,
Ppan, Gm50491, Raver1, ENSMUSG00000086016, ENSMUSG00000111497, Tyk2, Cdc37, Keap1, Atg4d, Kri1, Slc44a2, Gm39302, Ilf3, Dnm2, Tmed1, Carm1, Yipf2, Timm29, Smarca4, Ldlr, ENSMUSG00000097155, Spc24, Dock6, Ccdc159, Tmem205,
Plppr2, Swsap1, Elavl3, Zfp653, Gm16845, Gm49318, Ecsit, Elof1, ENSMUSG00000111856, Pigyl, Zfp809, Zfp599, Gm39307, Zfp810, Anln, Matcap2, Rp9, Bbs9, Dpy19l1, Gm47772, Tbx20, Herpud2, Gm29642, Glb1l2, Vps26b,
Ncapd3, Jam3, Igsf9b, Opcml, Snx19, ENSMUSG00000111109, Zbtb44, ENSMUSG00000097701, St14, Nfrkb, Barx2, Ets1, Rpusd4, Sir2l1, Cdon, Ddx25, Pus3, Hyls1, Pate2, Chek1, Stt3a, Gm26787, Ei24, Pknox2, Msantd2,
Gm47963, Tbrg1, Zfp202, Scn3b, ENSMUSG00000111504, Sorl1, Sc5d, Tbcel, Grik4, Oaf, A030010E16Rik, Thy1, Rnf26, Gm26737, Gm49380, Nlrx1, Hinfp, C2cd2l, Dpagt1, H2ax, ENSMUSG00000105072, Gm48853, Hmbs, Vps11, Hyou1,
ENSMUSG00000111088, Rps25, Trappc4, Upk2, ENSMUSG00000060380, Gm47232, Ddx6, Ift46, Tmem25, Gm48702, Kmt2a, Atp5mg, ENSMUSG00000111082, Ube4a, Mpzl3, Gm48840, Scn2b, Fxyd6, Cep164, Pcsk7, Rnf214, Pafah1b2, Zpr1, Cadm1, Rexo2

Transcription factor: Rara (retinoic acid receptor, alpha)
